Fabry disease
Homo sapiens, Rat Genome Database disease ontology annotations

A sphingolipidosis that is characterized by the buildup of globotriaosylceramide in the body's cells and has material basis in X-linked inherited mutations in the GLA gene, encoding alpha-galactosidase A, on chromosome Xq22.

Identifier: DOID:14499
Synonyms: alpha galactosidase A deficiency; alpha galactosidase A deficiency disease; alpha galactosidase deficiency; Anderson-Fabry disease; angiokeratoma corporis diffusum; angiokeratoma diffuse
Parent terms: is a X-linked monogenic disease; is a brain small vessel disease; is a sphingolipidosis
Child terms with annotated genes: Angiokeratoma Corporis Diffusum with Arteriovenous Fistulas (1)
Evidence codes: EXP inferred from experiment; IAGP association of genotype and phenotype; IDA direct assay; ISO sequence orthology; ISS sequence or structural similarity

Genes annotated directly (9):
- GLA (galactosidase alpha): EXP from CTD PMID:18565198; IAGP from ClinVar; IAGP from OMIM; 11 more
- AR (androgen receptor): treatment, ISO PMID:25701874
- AGT (angiotensinogen): severity, IAGP PMID:24020479
- IL1A (interleukin 1 alpha): IAGP PMID:17353161
- ACE (angiotensin I converting enzyme): treatment, IDA PMID:20941593
- VDR (vitamin D receptor): susceptibility, IAGP PMID:18278558
- MYLK2 (myosin light chain kinase 2): IAGP from ClinVar PMID:28492532
- RPL36A-HNRNPH2 (RPL36A-HNRNPH2 readthrough): IAGP from ClinVar PMID:16595074; IAGP from ClinVar PMID:17555407; IAGP from ClinVar PMID:25741868; 1 more
- MEFV (MEFV innate immunity regulator, pyrin): IAGP from ClinVar PMID:10090880

Further genes annotated to more specific terms (1):
KRIT1
